Organism: Homo sapiens
Source: Enrichr library GeDiPNet 2023
Set type: genes associated with a disease
Resource: http://gedipnet.bicnirrh.res.in/

Genes (25):
KLLN, SDHC, VANGL2, PIK3CA, FLCN, SDHD, MSTO1, PTEN, CDC73, VANGL1, APC, FUZ, BAP1, TBXT, TAF1, HSPB8, AKT1, SEC23B, ZSWIM6, FGFR1, MIPEP, CCL2, C11orf65, ATM, SDHB

Gene list: Lipoma
